Gene set: LINC00446
Species: Homo sapiens
Database: Enrichr library lncHUB lncRNA Co-Expression
Set type: genes whose expression correlates most with the named gene across public RNA-seq samples
Resource: https://amp.pharm.mssm.edu/lnchub/

Genes (100):
- SEMA6A (semaphorin 6A)
- CDK2 (cyclin dependent kinase 2)
- ST3GAL6 (ST3 beta-galactoside alpha-2,3-sialyltransferase 6)
- ALX1 (ALX homeobox 1)
- AP1S2 (adaptor related protein complex 1 subunit sigma 2)
- MRPL44 (mitochondrial ribosomal protein L44)
- TYR (tyrosinase)
- UBL3 (ubiquitin like 3)
- P2RX7 (purinergic receptor P2X 7)
- ROPN1B (rhophilin associated tail protein 1B)
- TBC1D7 (TBC1 domain family member 7)
- PHACTR1 (phosphatase and actin regulator 1)
- ANXA5 (annexin A5)
- FAM178B (family with sequence similarity 178 member B)
- BBS5 (Bardet-Biedl syndrome 5)
- RGS20 (regulator of G protein signaling 20)
- STX7 (syntaxin 7)
- PKNOX2 (PBX/knotted 1 homeobox 2)
- NYX (nyctalopin)
- CCDC179 (coiled-coil domain containing 179)
- IRF4 (interferon regulatory factor 4)
- STK32A (serine/threonine kinase 32A)
- RLBP1 (retinaldehyde binding protein 1)
- IGSF11 (immunoglobulin superfamily member 11)
- MYO5A (myosin VA)
- PPT2 (palmitoyl-protein thioesterase 2)
- TNFRSF14 (TNF receptor superfamily member 14)
- SYNPR (synaptoporin)
- ROPN1 (rhophilin associated tail protein 1)
- EGFL8 (EGF like domain multiple 8)
- ZSCAN21 (zinc finger and SCAN domain containing 21)
- TRPM1 (transient receptor potential cation channel subfamily M member 1)
- MYEF2 (myelin expression factor 2)
- RTTN (rotatin)
- HPS4 (HPS4 biogenesis of lysosomal organelles complex 3 subunit 2)
- EDNRB (endothelin receptor type B)
- C10orf90 (chromosome 10 open reading frame 90)
- SOCS6 (suppressor of cytokine signaling 6)
- PIP4P2 (phosphatidylinositol-4,5-bisphosphate 4-phosphatase 2)
- NSG1 (neuronal vesicle trafficking associated 1)
- FOXD3 (forkhead box D3)
- RGS12 (regulator of G protein signaling 12)
- SLC24A5 (solute carrier family 24 member 5)
- FMN1 (formin 1)
- FBXO7 (F-box protein 7)
- GPR143 (G protein-coupled receptor 143)
- CLCN7 (Cl-/H+ antiporter 7)
- MITF (melanocyte inducing transcription factor)
- OR52E8 (olfactory receptor family 52 subfamily E member 8)
- SGCD (sarcoglycan delta)
- DIPK1C (divergent protein kinase domain 1C)
- EXTL1 (exostosin like glycosyltransferase 1)
- PRAME (PRAME nuclear receptor transcriptional regulator)
- PMEL (premelanosome protein)
- CAPN3 (calpain 3)
- MMP17 (matrix metallopeptidase 17)
- ZNF280A (zinc finger protein 280A)
- TRIM51 (tripartite motif-containing 51)
- CABLES1 (Cdk5 and Abl enzyme substrate 1)
- WDFY1 (WD repeat and FYVE domain containing 1)
- GPR137B (G protein-coupled receptor 137B)
- CHCHD6 (coiled-coil-helix-coiled-coil-helix domain containing 6)
- GYG2 (glycogenin 2)
- OR52E5 (olfactory receptor family 52 subfamily E member 5)
- HPS5 (HPS5 biogenesis of lysosomal organelles complex 2 subunit 2)
- DAAM2 (dishevelled associated activator of morphogenesis 2)
- SOX10 (SRY-box transcription factor 10)
- ACCSL (1-aminocyclopropane-1-carboxylate synthase homolog (inactive) like)
- SOX5 (SRY-box transcription factor 5)
- ZNF749 (zinc finger protein 749)
- DCT (dopachrome tautomerase)
- PAX3 (paired box 3)
- MLANA (melan-A)
- MYO10 (myosin X)
- ABCB5 (ATP binding cassette subfamily B member 5)
- LRRN4CL (LRRN4 C-terminal like)
- SHC4 (SHC adaptor protein 4)
- SDCBP (syndecan binding protein)
- FARP2 (FERM, ARH/RhoGEF and pleckstrin domain protein 2)
- SNX8 (sorting nexin 8)
- ATXN3L (ataxin 3 like)
- KCNJ13 (potassium inwardly rectifying channel subfamily J member 13)
- MOK (MOK protein kinase)
- RAB38 (RAB38, member RAS oncogene family)
- OR52E4 (olfactory receptor family 52 subfamily E member 4)
- TFAP2A (transcription factor AP-2 alpha)
- CA14 (carbonic anhydrase 14)
- SCFD2 (sec1 family domain containing 2)
- NRG3 (neuregulin 3)
- PRKD3 (protein kinase D3)
- SLC45A2 (solute carrier family 45 member 2)
- PHLPP1 (PH domain and leucine rich repeat protein phosphatase 1)
- TRIB2 (tribbles pseudokinase 2)
- SLC18B1 (solute carrier family 18 member B1)
- SNCA (synuclein alpha)
- PPT2-EGFL8 (PPT2-EGFL8 readthrough (NMD candidate))
- ZNF106 (zinc finger protein 106)
- AKAP6 (A-kinase anchoring protein 6)
- LZTS1 (leucine zipper tumor suppressor 1)
- OR9G1 (olfactory receptor family 9 subfamily G member 1)
